# Zika fever

Organism: Drosophila melanogaster
Source: Alliance of Genome Resources disease annotations
Evidence codes: IEA electronic annotation

A viral infectious disease that has material basis in Zika virus (Orthoflavivirus zikaense), which is transmitted by Aedes aegypti mosquitoes and targets neural progenitor cells and neuronal cells in all stages of maturity and has symptom fever, has symptom rash, has symptom headaches and has symptom joint pain.

Associated genes (1):
- Stat92E (Signal-transducer and activator of transcription protein at 92E): implicated via orthology, IEA based on STAT2 (Hsa)

Identifier: DOID:0060478
Synonyms: Zika virus disease; Zika virus infection
Parent terms: is a Flavivirus Infections; is a Arbovirus Infections
